# MAPK14 (mitogen-activated protein kinase 14)

Organism: Homo sapiens
Source: KEA3, STRING library
Content: functional partners from STRING

Associated proteins (3683):
A1BG-AS1, A2M, AARS1, ABCA1, ABCB1, ABCB11, ABCC1, ABCC2, ABCC6, ABCC8, ABCG2, ABI1, ABI2, ABL1, ABL2, ABR, ABTB1, ACACA, ACAN, ACAP1, ACAP2, ACAP3, ACAT1, ACAT2, ACE,
ACE2, ACHE, ACKR5, ACO1, ACO2, ACOD1, ACP5, ACTA1, ACTA2, ACTB, ACTC1, ACTG1, ACTG2, ACTN1, ACTN2, ACTN3, ACTN4, ACTR2, ACVR1, ACVR1B, ACVR1C, ACVR2A, ACVR2B, ACVRL1, ADA,
ADAM10, ADAM17, ADAM22, ADAMTS1, ADAMTS4, ADAMTS5, ADAP1, ADAP2, ADAT1, ADCY1, ADCY10, ADCY2, ADCY3, ADCY4, ADCY5, ADCY6, ADCY7, ADCY8, ADCY9, ADCYAP1, ADD1, ADGB, ADGRB1, ADGRE1, ADGRE5,
ADGRG6, ADGRL4, ADGRV1, ADIPOQ, ADIPOR1, ADIPOR2, ADM, ADORA1, ADORA2A, ADORA2B, ADORA3, ADRB1, ADRB2, AEBP2, AFDN, AFF4, AFG2A, AFG2B, AFG3L2, AGAP1, AGAP10P, AGAP14P, AGAP2, AGAP3, AGAP4,
AGAP5, AGAP6, AGER, AGFG1, AGFG2, AGO1, AGO2, AGO3, AGO4, AGPAT2, AGT, AGTR1, AGTR2, AGTRAP, AHI1, AHNAK, AHR, AIF1, AIFM1, AIMP1, AJUBA, AK1, AK2, AKAP13, AKR1B1,
AKT1, AKT1S1, AKT2, AKT3, ALAS1, ALAS2, ALB, ALDH18A1, ALDH1A2, ALDH2, ALDH7A1, ALDOA, ALK, ALKBH1, ALKBH8, ALOX12, ALOX15, ALOX5, ALPG, ALPI, ALPL, ALPP, AMBRA1, AMHR2, AMMECR1L,
AMPH, AMY2A, AMY2B, ANAPC10, ANGPT1, ANGPT2, ANGPTL2, ANGPTL4, ANGPTL6, ANK1, ANK2, ANK3, ANKAR, ANKDD1A, ANKDD1B, ANKEF1, ANKFY1, ANKHD1, ANKK1, ANKLE1, ANKMY2, ANKRA2, ANKRD1, ANKRD10, ANKRD16,
ANKRD17, ANKRD18A, ANKRD18B, ANKRD2, ANKRD20A1, ANKRD20A2P, ANKRD20A3P, ANKRD20A4P, ANKRD22, ANKRD23, ANKRD24, ANKRD26, ANKRD27, ANKRD28, ANKRD29, ANKRD30A, ANKRD30B, ANKRD30BL, ANKRD35, ANKRD36, ANKRD36B, ANKRD36C, ANKRD37, ANKRD39, ANKRD42,
ANKRD44, ANKRD45, ANKRD46, ANKRD49, ANKRD50, ANKRD52, ANKRD53, ANKRD54, ANKRD55, ANKRD6, ANKRD60, ANKRD61, ANKRD62, ANKRD63, ANKRD65, ANKRD66, ANKRD7, ANKRD9, ANKS1A, ANKS1B, ANKS3, ANKS4B, ANKS6, ANTXR2, ANXA1,
ANXA2, ANXA3, ANXA5, APAF1, APBA1, APBB1, APC, APEX1, APLP1, APOA1, APOB, APOC3, APOE, APP, APPBP2, APPL1, APPL2, AQP10, AQP2, AQP3, AQP4, AQP5, AQP7, AQP9, AR,
ARAF, ARAP1, ARAP2, ARAP3, AREG, AREL1, ARF1, ARF3, ARF4, ARF5, ARF6, ARFGAP1, ARFGAP2, ARFGAP3, ARFIP2, ARG1, ARHGAP1, ARHGAP12, ARHGAP15, ARHGAP19, ARHGAP27, ARHGAP29, ARHGAP45, ARHGAP9, ARHGDIA,
ARHGDIB, ARHGEF16, ARHGEF2, ARHGEF28, ARHGEF3, ARHGEF7, ARID4A, ARID4B, ARID5A, ARL1, ARL10, ARL11, ARL13B, ARL14, ARL15, ARL16, ARL17A, ARL17B, ARL3, ARL4A, ARL4C, ARL4D, ARL5A, ARL5B, ARL5C,
ARL6, ARL8A, ARL8B, ARL9, ARMC12, ARMC3, ARNT, ARPC1A, ARPC3, ARPC4, ARPC5, ARPC5L, ARR3, ARRB1, ARRB2, ARSA, ARSJ, ASAP1, ASAP2, ASAP3, ASB1, ASB10, ASB11, ASB12, ASB13,
ASB14, ASB15, ASB16, ASB18, ASB2, ASB3, ASB4, ASB5, ASB6, ASB7, ASB8, ASB9, ASCC1, ASH2L, ASPM, ASPSCR1, ASZ1, ATAD1, ATAD2, ATAD2B, ATAD3A, ATF1, ATF2, ATF3, ATF4,
ATF6, ATF7, ATG12, ATG5, ATG7, ATG9A, ATIC, ATM, ATN1, ATP11A, ATP12A, ATP1A1, ATP1A4, ATP1B1, ATP2A1, ATP2A2, ATP2A3, ATP2B1, ATP2B2, ATP2B3, ATP2B4, ATP2C1, ATP2C2, ATP4A, ATP5F1A,
ATP5F1B, ATP5F1D, ATP5MG, ATP5PF, ATP6V1A, ATP7A, ATP7B, ATR, ATXN3, ATXN7, AUH, AURKA, AURKB, AURKC, AUTS2, AVP, AVPR2, AXIN1, AXL, AZU1, B2M, BACE1, BAD, BAG3, BAG6,
BAIAP2, BAK1, BARD1, BATF, BATF2, BATF3, BAX, BAZ1A, BAZ2A, BAZ2B, BBC3, BBOX1, BBS10, BCAR1, BCHE, BCKDK, BCL10, BCL2, BCL2A1, BCL2L1, BCL2L11, BCL2L2, BCL3, BCL6, BCR,
BDNF, BECN1, BGLAP, BGN, BHLHE40, BIN1, BIN2, BIN3, BIRC2, BIRC3, BIRC5, BIRC6, BIRC8, BLCAP, BLK, BLNK, BMAL1, BMI1, BMP1, BMP2, BMP4, BMP5, BMP6, BMP7, BMP8B,
BMPR1A, BMPR1B, BMPR2, BMX, BNIP2, BNIP3, BOLA2, BOLA2B, BOLL, BPTF, BRAF, BRCA1, BRCA2, BRD2, BRD3, BRD4, BRDT, BRF1, BRK1, BRPF1, BRPF3, BRSK1, BRSK2, BSCL2, BTC,
BTF3, BTK, BTRC, BUB1B-PAK6, C1QBP, C3, C4A, C4B, C4BPA, C5, C6orf15, CA1, CA2, CA4, CABIN1, CABS1, CACNA1A, CACNA1C, CACNG2, CALB1, CALCA, CALCR, CALD1, CALHM2, CALM1,
CALM2, CALM3, CALML6, CALR, CALU, CAMK1, CAMK1D, CAMK1G, CAMK2A, CAMK2B, CAMK2D, CAMK2G, CAMK4, CAMKK1, CAMKK2, CAMKV, CAMP, CANX, CAPN1, CAPN10, CAPN11, CAPN12, CAPN13, CAPN14, CAPN15,
CAPN2, CAPN3, CAPN5, CAPN6, CAPN7, CAPN8, CAPN9, CAPNS1, CAPNS2, CAPRIN1, CAPS, CAPS2, CAPSL, CARD10, CARD11, CARD14, CARD16, CARD17P, CARD18, CARD8, CARD9, CARM1, CASK, CASKIN1, CASKIN2,
CASP1, CASP10, CASP14, CASP16P, CASP2, CASP3, CASP4, CASP5, CASP6, CASP7, CASP8, CASP9, CASR, CAT, CAV1, CAV2, CAV3, CBL, CBX1, CBX2, CBX4, CBX6, CBX8, CCAR1, CCDC120,
CCDC144A, CCDC61, CCDC8, CCDC85A, CCDC85B, CCDC85C, CCK, CCL11, CCL2, CCL20, CCL3, CCL4, CCL5, CCL7, CCM2, CCN1, CCN2, CCN6, CCNA2, CCNB1, CCNB2, CCNC, CCND1, CCND2, CCND3,
CCNE1, CCNE2, CCNG1, CCNH, CCNI, CCR1, CCR2, CCR3, CCR5, CCR7, CCT2, CCT3, CCT4, CCT5, CCT6A, CCT6B, CCT7, CD14, CD19, CD1D, CD2, CD247, CD27, CD274, CD28,
CD2AP, CD34, CD36, CD38, CD3D, CD3E, CD3G, CD4, CD40, CD40LG, CD44, CD46, CD48, CD5, CD58, CD63, CD68, CD69, CD80, CD82, CD83, CD86, CD8A, CD9, CDC14A,
CDC14B, CDC20, CDC20B, CDC25A, CDC25B, CDC25C, CDC27, CDC34, CDC37, CDC37L1, CDC42, CDC42BPA, CDC42BPB, CDC42BPG, CDC45, CDC5L, CDC6, CDC7, CDCA7, CDCA7L, CDH1, CDH15, CDH17, CDH2, CDH4,
CDH5, CDK1, CDK12, CDK13, CDK14, CDK15, CDK16, CDK17, CDK18, CDK2, CDK20, CDK3, CDK4, CDK5, CDK5RAP3, CDK6, CDK7, CDK9, CDKN1A, CDKN1B, CDKN1C, CDKN2A, CDKN2B, CDKN2C, CDKN2D,
CDKN3, CDON, CDT1, CDX2, CDYL, CDYL2, CEACAM1, CEBPA, CEBPB, CEBPD, CEBPG, CEL, CENPE, CETP, CFAP52, CFL1, CFLAR, CFTR, CHCHD7, CHD4, CHEK1, CHEK2, CHN1, CHN2, CHP1,
CHP2, CHRM1, CHUK, CIB1, CIB4, CIC, CILK1, CIRBP, CISH, CIT, CKAP2, CLASRP, CLCA1, CLDN10, CLDN2, CLDN4, CLDN5, CLEC3B, CLEC7A, CLHC1, CLIC1, CLK1, CLK2, CLK3, CLK4,
CLOCK, CLTC, CLTCL1, CLU, CNBD2, CNBP, CNN1, CNN3, CNPPD1, CNR1, CNR2, COIL, COL10A1, COL18A1, COL1A1, COL1A2, COL2A1, COL3A1, COL5A2, COMT, COPB1, COPS5, CORO1A, COX4I1, COX5B,
COX8A, CPLANE2, CPOX, CREB1, CREB5, CREBBP, CRH, CRIPTO, CRK, CRKL, CRLF1, CRP, CRTC1, CRTC2, CRTC3, CRY1, CRY2, CRYAA, CRYAB, CRYZ, CRYZL1, CS, CSE1L, CSF1, CSF1R,
CSF2, CSF3, CSK, CSN2, CSNK1A1, CSNK1A1L, CSNK1D, CSNK1E, CSNK1G2, CSNK2A1, CSNK2A2, CSNK2A3, CSNK2B, CST8, CSTF2, CSTF2T, CTCF, CTF1, CTLA4, CTNNA1, CTNNA2, CTNNB1, CTNNBL1, CTRL, CTSB,
CTSD, CTSG, CTSK, CTTN, CTTNBP2, CUL1, CUL3, CUL7, CUX1, CUX2, CX3CL1, CX3CR1, CXCL1, CXCL10, CXCL12, CXCL16, CXCL2, CXCL3, CXCL5, CXCL6, CXCL8, CXCL9, CXCR1, CXCR2, CXCR3,
CXCR4, CYB5A, CYB5B, CYB5D1, CYB5R1, CYB5R2, CYB5R3, CYB5R4, CYB5R5, CYBA, CYBB, CYCS, CYFIP1, CYFIP2, CYLD, CYP11A1, CYP19A1, CYP1A1, CYP1B1, CYP24A1, CYP27B1, CYP2E1, CYP51A1, CYREN, DAAM1,
DAAM2, DAB2, DAD1, DALRD3, DAP, DAPK1, DAPK2, DAPK3, DAXX, DAZL, DBH, DCAF11, DCC, DCLK1, DCLK2, DCLK3, DCN, DCSTAMP, DCX, DDAH2, DDB1, DDB2, DDIT3, DDIT4, DDT,
DDX17, DDX18, DDX20, DDX41, DDX42, DDX5, DDX6, DDX60, DDX60L, DECR1, DEFA5, DEFB4A, DEFB4B, DES, DGKA, DHFR, DHX15, DHX9, DIABLO, DIAPH1, DICER1, DIO2, DIO3, DIRAS1, DIRAS2,
DIRAS3, DIS3, DIS3L, DIS3L2, DKC1, DKK1, DKK3, DLG1, DLG2, DLG3, DLG4, DLK1, DLL4, DLX5, DLX6, DMC1, DMD, DMPK, DNAJA3, DNAJB1, DNAJC10, DNAJC27, DNAJC3, DNAJC6, DNASE1,
DNM1L, DNMT1, DNTT, DOCK1, DOCK2, DPP4, DRC11, DRC11L, DRD1, DRD2, DRD3, DRD4, DRD5, DROSHA, DSCAM, DSCR8, DSG3, DSP, DST, DSTYK, DTX1, DUOX1, DUOX2, DUSP1, DUSP10,
DUSP12, DUSP13B, DUSP14, DUSP15, DUSP16, DUSP18, DUSP19, DUSP2, DUSP21, DUSP22, DUSP23, DUSP26, DUSP28, DUSP29, DUSP3, DUSP4, DUSP5, DUSP6, DUSP7, DUSP8, DUSP9, DUT, DVL1, DVL2, DVL3,
DYNC1H1, DYNLT1, DYRK1A, DYRK1B, DYRK2, DYRK3, DYRK4, E2F1, E4F1, EBP, ECE1, ECHDC1, ECHDC2, ECHS1, ECI1, ECI2, ECPAS, EDA, EDC4, EDN1, EDN3, EDNRA, EDNRB, EEA1, EEF1A1,
EEF1A2, EEF1B2, EEF1E1, EEF1G, EEF2, EEF2K, EEPD1, EFHB, EFL1, EFNA3, EFNA5, EFNB1, EFNB2, EFNB3, EFTUD2, EGF, EGFR, EGR1, EGR2, EGR3, EHBP1, EHBP1L1, EHHADH, EHMT2, EIF2A,
EIF2AK3, EIF2AK4, EIF2B1, EIF2S1, EIF4A1, EIF4A2, EIF4B, EIF4E, EIF4EBP1, EIF4EBP2, EIF4G1, EIF4G2, EIF4H, ELANE, ELAVL1, ELAVL3, ELK1, ELK3, ELK4, ELMO1, ELMO2, ELN, EML2, ENDOG, ENG,
ENO1, ENO2, ENY2, EOMES, EP300, EPAS1, EPHA1, EPHA10, EPHA2, EPHA3, EPHA4, EPHA5, EPHA6, EPHA7, EPHA8, EPHB1, EPHB2, EPHB3, EPHB4, EPHB6, EPHX2, EPM2A, EPO, EPOR, EPRS1,
EPS15, EPS8, ERAS, ERBB2, ERBB3, ERBB4, ERCC4, ERCC6, EREG, ERF, ERG, ERN1, ERN2, ERVW-1, ESAM, ESPL1, ESPN, ESPNL, ESR1, ESR2, ESRRA, ESS2, ETS1, ETS2, ETV1,
ETV2, ETV3, ETV3L, ETV4, ETV5, ETV6, EYA4, EZH2, EZR, F10, F13A1, F2, F2R, F2RL1, F3, FA2H, FABP2, FABP4, FADD, FANCA, FANCC, FANCG, FANCM, FANK1, FARSB,
FAS, FASLG, FAU, FBL, FBLIM1, FBN2, FBXO32, FBXO42, FBXW8, FCER1G, FCGR2A, FCGR2B, FCGR3A, FCHO1, FCHO2, FDFT1, FECH, FEM1A, FEM1B, FEM1C, FEN1, FER, FES, FEV, FGF1,
FGF10, FGF11, FGF12, FGF13, FGF19, FGF2, FGF21, FGF22, FGF3, FGF4, FGF6, FGF7, FGF8, FGF9, FGFR1, FGFR2, FGFR4, FGR, FHDC1, FHL1, FHL2, FHL3, FHL5, FHOD1, FIGN,
FIGNL1, FKBP1A, FKBP1C, FKBP2, FKBP4, FKBP5, FKBP7, FKBP8, FLI1, FLNA, FLT1, FLT3, FLT4, FMN1, FMN2, FMNL1, FMR1, FN1, FNBP1, FNDC1, FNDC3A, FNTB, FOS, FOSB, FOSL1,
FOSL2, FOXH1, FOXK1, FOXM1, FOXO1, FOXO3, FOXO4, FOXO6, FOXP2, FOXP3, FPR1, FPR2, FRK, FRMD4A, FRMD4B, FRMPD2, FSCN1, FSHR, FST, FTH1, FTMT, FUBP1, FUBP3, FURIN, FUT7,
FUT8, FXN, FXR1, FXR2, FXYD5, FYN, FZR1, G3BP1, G3BP2, G6PC1, G6PD, GAB1, GAB2, GABARAPL1, GABARAPL2, GABPA, GABPB1, GABPB2, GABRA1, GABRA3, GABRR3, GAD1, GAD2, GADD45A, GADD45B,
GADD45G, GAK, GAMT, GAP43, GAPDH, GAPDHS, GAPVD1, GAR1, GARNL3, GARS1, GAS2L3, GAS7, GATA1, GATA2, GATA3, GATA4, GATA6, GCAT, GCG, GCLC, GCLM, GCN1, GDF15, GDF2, GDF5,
GDF7, GDI1, GDI2, GDNF, GEM, GEMIN2, GEMIN4, GEMIN5, GEMIN6, GEMIN7, GFAP, GFI1, GFI1B, GFM1, GFPT1, GFPT2, GGA3, GGT1, GGT2P, GGTLC3, GINS2, GIT1, GIT2, GJA1, GKN1,
GLB1, GLDC, GLI1, GLI2, GLI3, GLIS2, GLRX, GLRX3, GLRX5, GLUD2, GLYR1, GMFB, GMIP, GNA11, GNA12, GNA13, GNA14, GNA15, GNAI1, GNAI2, GNAI3, GNAL, GNAO1, GNAQ, GNAS,
GNAT1, GNAT2, GNAT3, GNAZ, GNB1, GNB2, GNB3, GNB4, GNB5, GNG10, GNG11, GNG12, GNG13, GNG2, GNG3, GNG4, GNG5, GNG7, GNG8, GNGT1, GNGT2, GNRH1, GOLGA4, GOLPH3, GORASP2,
GPD1, GPD1L, GPD2, GPER1, GPI, GPN2, GPT, GPX1, GPX2, GPX3, GPX4, GPX5, GPX7, GPX8, GRAP, GRAP2, GRB10, GRB14, GRB2, GRIA1, GRIA2, GRIA3, GRIA4, GRID2IP, GRIN1,
GRIN2A, GRIN2B, GRIN3A, GRK2, GRM1, GRM5, GSK3A, GSK3B, GSN, GSPT1, GSPT2, GSR, GSTM2, GSTM3, GSTO1, GSTP1, GTF2A2, GTF2I, GTF2IRD1, GTF3A, GUCY1A1, GUCY1A2, GUCY1B1, GUCY2C, GUCY2D,
GUCY2F, GUK1, GULP1, GZMA, GZMB, H2AB1, H2AC14, H2AC20, H2AC6, H2AC7, H2AJ, H2AX, H2AZ1, H2AZ2, H2BC1, H2BC11, H2BC12, H2BC12L, H2BC13, H2BC14, H2BC15, H2BC17, H2BC21, H2BC3, H2BC5,
H2BC9, H3-3A, H3-3B, H3-5, H3-7, H3C13, H3C14, H3C15, H4C1, H4C11, H4C12, H4C13, H4C14, H4C15, H4C16, H4C2, H4C3, H4C4, H4C5, H4C6, H4C8, H4C9, H6PD, HACE1, HADHA,
HADHB, HAL, HAND2, HAS2, HAX1, HBEGF, HBP1, HCK, HCST, HDAC1, HDAC10, HDAC11, HDAC2, HDAC3, HDAC4, HDAC5, HDAC6, HDAC7, HDAC9, HDGF, HDLBP, HDX, HECTD1, HECTD2, HECTD3,
HECW1, HECW2, HELZ2, HERC3, HERC4, HERC5, HERC6, HFE, HGF, HIBCH, HIF1A, HIF3A, HIPK1, HIPK2, HIPK3, HIVEP1, HK1, HK2, HLA-A, HLA-B, HLA-DQB1, HLX, HMBS, HMGB1, HMGCR,
HMGXB4, HMOX1, HMOX2, HNF4A, HNF4G, HNRNPA0, HNRNPA1, HNRNPA1L2, HNRNPA2B1, HNRNPA3, HNRNPAB, HNRNPC, HNRNPCL1, HNRNPCL2, HNRNPD, HNRNPDL, HNRNPF, HNRNPK, HNRNPL, HNRNPM, HNRNPR, HNRNPUL1, HOGA1, HOXA10, HOXA5,
HOXB6, HOXB9, HP, HPGDS, HPRT1, HPS3, HPSE, HRAS, HRH1, HRH2, HRH3, HS2ST1, HSD3B1, HSF1, HSF2, HSF4, HSF5, HSFX1, HSFX2, HSP90AA1, HSP90AB1, HSP90B1, HSPA1A, HSPA1B, HSPA1L,
HSPA4, HSPA4L, HSPA5, HSPA8, HSPA9, HSPB1, HSPB2, HSPB3, HSPB8, HSPD1, HSPE1, HSPH1, HTN3, HTR1A, HTR3A, HTRA1, HTRA2, HTT, HUNK, HUWE1, HYCC1, HYCC2, IBSP, ICAM1, ID1,
ID2, IDO1, IFI16, IFI44, IFI44L, IFIH1, IFIT1, IFIT2, IFNA1, IFNA17, IFNA2, IFNA21, IFNAR1, IFNB1, IFNG, IFNGR1, IFNGR2, IFT122, IFT43, IGDCC3, IGDCC4, IGF1, IGF1R, IGF2, IGFBP1,
IGFBP3, IGFBP5, IGHV4-38-2, IGLL5, IKBKB, IKBKE, IKBKG, IKZF5, IL10, IL10RA, IL10RB, IL11, IL12RB2, IL13, IL15, IL17A, IL17F, IL17RA, IL18, IL18BP, IL18R1, IL18RAP, IL1A, IL1B, IL1R1,
IL1R2, IL1RAP, IL1RN, IL2, IL21, IL23R, IL24, IL2RA, IL2RB, IL2RG, IL3, IL31, IL31RA, IL32, IL33, IL33R, IL36A, IL36B, IL36G, IL36R, IL36RN, IL37, IL38, IL3RA, IL4,
IL4I1, IL4R, IL5, IL6, IL6R, IL7, IL9, ILF2, ILK, ILKAP, ILRUN, INA, INAVA, INF2, INPP5D, INPP5E, INPPL1, INS, INSR, INSRR, INVS, IP6K1, IP6K2, IP6K3, IPMK,
IPO7, IPO8, IQGAP1, IQGAP2, IRAK1, IRAK2, IRAK3, IRAK4, IRF1, IRF3, IRF5, IRF7, IRF8, IRF9, IRS1, IRS2, ISCU, ISG15, ISYNA1, ITCH, ITGA2, ITGA5, ITGAM, ITGAV, ITGAX,
ITGB1, ITGB1BP1, ITGB2, ITGB3, ITGB5, ITIH4, ITK, ITPKA, ITPKB, ITPKC, ITPR1, ITPR3, ITSN1, ITSN2, IVL, JAG1, JAK1, JAK2, JAK3, JDP2, JUN, JUNB, JUND, KANK1, KANK2,
KANK3, KANK4, KARS1, KAT2A, KAT2B, KAT5, KAT8, KCNA1, KCNA2, KCNA3, KCNAB1, KCNB1, KCNH1, KCNMA1, KCNN4, KDM1A, KDM1B, KDM4A, KDM6A, KDM6B, KDR, KEAP1, KHDRBS1, KHDRBS2, KHDRBS3,
KHSRP, KIDINS220, KIF11, KIF12, KIF16B, KIF18A, KIF18B, KIF19, KIF22, KIF5A, KIF5B, KIF5C, KIR2DL1, KIR2DL4, KIR3DL1, KIT, KITLG, KL, KLF1, KLF10, KLF11, KLF13, KLF15, KLF16, KLF2,
KLF4, KLF5, KLF6, KLF9, KLHDC1, KLHDC10, KLHDC2, KLHDC9, KLHL24, KLHL29, KLK5, KLRD1, KMT2C, KMT5A, KNG1, KPNB1, KRAS, KREMEN1, KREMEN2, KRIT1, KRT18, KRT19, KRT71, KRT8, KSR1,
KSR2, LAMP1, LAMP2, LAMTOR3, LAT, LATS2, LCAT, LCK, LCN2, LCP1, LCP2, LDHA, LDHB, LDLR, LEF1, LEO1, LEP, LEPR, LGALS1, LGALS3, LGALS4, LGI1, LIF, LIG4, LIMCH1,
LIMD1, LIMK1, LIMK2, LIMS1, LIMS2, LIMS3, LIMS4, LIPE, LITAF, LMCD1, LMLN, LMNA, LMNB1, LMNB2, LMNTD1, LMNTD2, LMO7, LMOD1, LOC102724560, LONRF2, LOX, LPAR1, LPL, LPP, LRP1,
LRP6, LRP8, LRPAP1, LRRC2, LRRK1, LRRK2, LSP1, LTA, LTA4H, LTB4R, LTK, LY6G6D, LY96, LYN, LYRM4, M6PR, MAF, MAFA, MAGED1, MAGI1, MAGI2, MAGI3, MAGIX, MAK, MALRD1,
MALT1, MAMDC4, MAOA, MAOB, MAP1A, MAP1B, MAP1LC3A, MAP1LC3B, MAP1S, MAP2, MAP2K1, MAP2K2, MAP2K3, MAP2K4, MAP2K5, MAP2K6, MAP2K7, MAP3K1, MAP3K10, MAP3K11, MAP3K12, MAP3K13, MAP3K14, MAP3K15, MAP3K19,
MAP3K2, MAP3K20, MAP3K21, MAP3K3, MAP3K4, MAP3K5, MAP3K7, MAP3K8, MAP3K9, MAP4K1, MAP4K2, MAP4K3, MAP4K4, MAP4K5, MAPK1, MAPK10, MAPK11, MAPK12, MAPK13, MAPK15, MAPK3, MAPK6, MAPK8, MAPK8IP1, MAPK8IP2,
MAPK8IP3, MAPK9, MAPKAP1, MAPKAPK2, MAPKAPK3, MAPKAPK5, MAPRE1, MAPRE2, MAPRE3, MAPT, MARCKS, MARCKSL1, MARK4, MARS1, MATK, MATR3, MAVS, MAX, MAZ, MB, MBNL2, MBP, MBTPS1, MBTPS2, MCL1,
MCM2, MCM3, MCM4, MCM5, MCM6, MCM7, MCM8, MCM9, MCMDC2, MCRS1, MDK, MDM2, MDM4, MECOM, MECP2, MED1, MED17, MED23, MED28, MEF2A, MEF2B, MEF2C, MEF2D, MEFV, MEIOSIN,
MELK, MEMO1, MEN1, MERTK, MEST, MET, METTL13, METTL14, METTL2A, METTL3, MFAP4, MFGE8, MGAM, MGST1, MIB1, MIB2, MIDEAS, MIF, MITD1, MITF, MKI67, MKKS, MKNK1, MKNK2, MKRN2OS,
MLH1, MLKL, MLST8, MMP1, MMP10, MMP11, MMP12, MMP13, MMP14, MMP15, MMP16, MMP17, MMP2, MMP20, MMP24, MMP25, MMP27, MMP3, MMP7, MMP8, MMP9, MMRN1, MOG, MOK, MOS,
MOV10, MPDU1, MPHOSPH8, MPO, MPPE1, MRAP, MRAS, MRC1, MRPL44, MSH2, MSN, MST1R, MSTN, MT-CO1, MT-CYB, MT2A, MT3, MTA2, MTCP1, MTDH, MTOR, MTPN, MTREX, MUC5AC, MUS81,
MUSK, MUTYH, MYB, MYC, MYCBP2, MYD88, MYEF2, MYF5, MYF6, MYH1, MYH10, MYH11, MYH14, MYH2, MYH3, MYH4, MYH6, MYH7, MYH7B, MYH8, MYH9, MYL1, MYL10, MYL11, MYL12A,
MYL12B, MYL2, MYL3, MYL4, MYL5, MYL6, MYL6B, MYL7, MYL9, MYLK2, MYLK3, MYLK4, MYO18A, MYO19, MYO1G, MYO5A, MYO5B, MYO5C, MYO9A, MYO9B, MYOCD, MYOD1, MYOG, MYOM2, MZF1,
NAA10, NAA15, NAA16, NAIP, NAMPT, NANOG, NBEAL2, NBR1, NCAM1, NCAM2, NCBP1, NCBP2, NCBP2L, NCF1, NCF2, NCF4, NCK1, NCK2, NCKAP1, NCOA1, NCOA2, NCOA3, NCOR1, NCOR2, NCR1,
NCR2, NCR3, NCS1, NEB, NEDD4, NEDD4L, NEFH, NEFL, NEFM, NEK1, NEK10, NEK11, NEK2, NEK3, NEK4, NEK5, NEK6, NEK7, NEK8, NEK9, NELFB, NEO1, NES, NET1, NEUROD6,
NEUROG3, NF1, NF2, NFAT5, NFATC1, NFATC2, NFATC3, NFATC4, NFE2, NFE2L1, NFE2L2, NFIC, NFKB1, NFKB2, NFKBIA, NFKBIB, NFKBID, NFKBIE, NFKBIL1, NFKBIZ, NFYA, NGF, NGFR, NHERF1, NIM1K,
NIPA1, NISCH, NKPD1, NKRF, NKX2-5, NLGN2, NLRC4, NLRP1, NLRP2, NLRP3, NME1, NME1-NME2, NME2, NME3, NME4, NME5, NME6, NME7, NME8, NME9, NMNAT1, NOD1, NOD2, NOG, NOL3,
NOLC1, NOM1, NOS1, NOS2, NOS3, NOTCH1, NOX1, NOX3, NOX4, NOX5, NPAT, NPDC1, NPHS1, NPIPB5, NPM1, NPPA, NPPB, NPR1, NPR2, NPR3, NPS, NPY, NQO1, NQO2, NR0B2,
NR1D1, NR1H3, NR1H4, NR1I2, NR2C2, NR2F1, NR2F2, NR3C1, NR3C2, NR4A1, NR4A2, NRARP, NRAS, NRG1, NRG2, NRL, NRP1, NSF, NSMCE3, NTF3, NTF4, NTN1, NTN4, NTRK1, NTRK2,
NTRK3, NUAK1, NUAK2, NUCLEOLIN, NUDT12, NUMB, NUP107, NUP153, NUP37, NVL, NYAP1, OBSCN, OBSL1, OCLN, OCRL, ODC1, OGA, OGDH, OGT, OLR1, OPA1, OPRD1, OPRK1, OPRL1, OPRM1,
OPTN, OSM, OSMR, OSR2, OSTM1, OXCT1, OXNAD1, OXSR1, P2RX1, P2RX2, P2RX3, P2RX4, P2RX7, P2RY1, P2RY12, P2RY2, P2RY6, P4HA1, P4HB, PAAF1, PABPC1, PACSIN2, PAF1, PAIP2, PAK1,
PAK2, PAK3, PAK4, PAK5, PALLD, PARK7, PARL, PARN, PARP1, PARVA, PASK, PAX3, PAX7, PBK, PBRM1, PBX1, PC, PCBP1, PCBP2, PCBP3, PCBP4, PCDH8, PCDHB14, PCID2, PCK1,
PCK2, PCLAF, PCMT1, PCYT1A, PCYT1B, PDC, PDCD1, PDCD10, PDCD1LG2, PDCD6IP, PDE4A, PDE4B, PDE5A, PDGFA, PDGFB, PDGFRA, PDGFRB, PDHA1, PDHB, PDIK1L, PDK1, PDK2, PDK3, PDK4, PDP1,
PDP2, PDPK1, PDX1, PEA15, PECAM1, PELI1, PELI2, PELI3, PER1, PER2, PER3, PEX1, PEX6, PFDN2, PFN1, PFN2, PFN4, PGF, PGGT1B, PGK1, PGK2, PGM1, PGM2, PGM2L1, PGR,
PGRMC1, PGS1, PHACTR1, PHACTR2, PHACTR3, PHACTR4, PHAX, PHB1, PHB2, PHC1, PHC2, PHC3, PHEX, PHKG1, PHKG2, PHLPP1, PHLPP2, PI3, PI4K2A, PI4K2B, PI4KA, PI4KB, PIAS1, PIAS2, PIAS3,
PIAS4, PICK1, PIDD1, PIGG, PIH1D1, PIK3C2A, PIK3C2B, PIK3C2G, PIK3C3, PIK3CA, PIK3CB, PIK3CD, PIK3CG, PIK3R1, PIK3R2, PIKFYVE, PIM1, PIM2, PIM3, PINK1, PIP5K1B, PIP5K1C, PKD2, PKDCC, PKDREJ,
PKM, PKMYT1, PKN1, PKN2, PKN3, PLA2G10, PLA2G1B, PLA2G2A, PLA2G4A, PLA2G6, PLAG1, PLAGL2, PLAT, PLAU, PLAUR, PLCB1, PLCB2, PLCB3, PLCB4, PLCD1, PLCD3, PLCD4, PLCE1, PLCG1, PLCG2,
PLCH1, PLCH2, PLCL1, PLCL2, PLCZ1, PLD1, PLD2, PLD6, PLEK, PLEKHA5, PLEKHA7, PLEKHH2, PLEKHM1, PLG, PLIN2, PLS3, PMAIP1, PML, PMPCB, PMS2, PNCK, PNP, PNPLA2, PNPLA6, PNPLA7,
POGZ, POLE2, POLM, POLR1A, POLR2A, POLR2B, POLR2C, POLR3A, POMC, PON1, PON2, POSTN, POTEE, POTEF, POTEI, POTEJ, POU2F1, POU5F1, PP2D1, PPARA, PPARD, PPARG, PPARGC1A, PPARGC1B, PPCDC,
PPEF1, PPEF2, PPIA, PPIB, PPIG, PPIL2, PPIP5K1, PPIP5K2, PPM1A, PPM1B, PPM1D, PPM1E, PPM1F, PPM1G, PPM1K, PPM1L, PPM1N, PPP1CA, PPP1CB, PPP1CC, PPP1R12A, PPP1R12B, PPP1R12C, PPP1R15A, PPP1R16A,
PPP1R16B, PPP1R27, PPP2CA, PPP2CB, PPP2R2A, PPP2R2B, PPP2R2C, PPP2R2D, PPP3CA, PPP3CB, PPP3CC, PPP3R1, PPP3R2, PPP4C, PPP4R3A, PPP5C, PPP5D1P, PPP6C, PPRC1, PPTC7, PRDM10, PRDM16, PRDX1, PRDX2, PRDX3,
PRDX4, PRDX6, PRF1, PRICKLE1, PRICKLE2, PRICKLE3, PRICKLE4, PRKAA1, PRKAA2, PRKAB1, PRKAB2, PRKACA, PRKACB, PRKACG, PRKAG1, PRKAG2, PRKAG3, PRKAR1A, PRKAR1B, PRKAR2A, PRKAR2B, PRKCA, PRKCD, PRKCE, PRKCH,
PRKCI, PRKCQ, PRKCZ, PRKD1, PRKDC, PRKG1, PRKG2, PRKRA, PRKX, PRL, PRMT1, PRNP, PROM1, PRPH, PRPS1, PRPS1L1, PRPS2, PRR3, PRRT2, PRSS3, PRTG, PRTN3, PSEN1, PSKH1, PSKH2,
PSMC6, PSMD1, PSMD10, PSME4, PSTPIP1, PSTPIP2, PTAFR, PTCRA, PTEN, PTGER2, PTGER3, PTGER4, PTGES, PTGS1, PTGS2, PTH, PTHLH, PTK2, PTK2B, PTK6, PTK7, PTPA, PTPDC1, PTPN1, PTPN11,
PTPN12, PTPN13, PTPN14, PTPN18, PTPN2, PTPN20, PTPN21, PTPN22, PTPN23, PTPN3, PTPN4, PTPN5, PTPN6, PTPN7, PTPN9, PTPRA, PTPRB, PTPRC, PTPRD, PTPRE, PTPRF, PTPRG, PTPRH, PTPRJ, PTPRK,
PTPRM, PTPRN, PTPRN2, PTPRO, PTPRQ, PTPRR, PTPRS, PTPRT, PTPRU, PTPRZ1, PTS, PTTG1, PUM1, PUM2, PURA, PVALB, PXN, PYCARD, PYCR1, PYCR3, PYGM, QKI, RAB11A, RAB11B, RAB12,
RAB14, RAB25, RAB2A, RAB2B, RAB39A, RAB39B, RAB41, RAB42, RAB4A, RAB4B, RAB5A, RAB6B, RAB7A, RAB7B, RABEP2, RABEPK, RABGEF1, RABGGTB, RABL2A, RABL2B, RAC1, RAC2, RAC3, RACK1, RAD1,
RAD51, RAD51B, RAD51C, RAD51D, RAD52, RAF1, RAG1, RAG2, RAI14, RALA, RALB, RALGAPA1, RALGAPA2, RALGDS, RALGPS1, RALGPS2, RALY, RALYL, RANBP2, RANBP9, RAP1A, RAP1B, RAP1GAP, RAP1GAP2, RAP2A,
RAP2B, RAP2C, RAPGEF1, RAPGEF2, RAPGEF3, RAPGEF4, RARA, RARB, RARG, RARS1, RASA4, RASD1, RASD2, RASGEF1B, RASGRF1, RASGRF2, RASGRP1, RASGRP2, RASGRP3, RASGRP4, RASL10A, RASL10B, RASL11A, RASL11B, RASL12,
RAVER1, RB1, RBFOX2, RBFOX3, RBL2, RBM10, RBM23, RBM3, RBM34, RBM4, RBM42, RBM7, RBMX, RBMX2, RBP4, RBPJ, RBSN, RCAN1, RCC1, RCOR1, RDX, RECQL4, REEP5, REL, RELA,
RELB, REM1, REM2, REN, RERE, RERG, RERGL, RESP18, REST, RET, RETN, RFXANK, RGL1, RGS2, RGS4, RHBDF1, RHBDF2, RHBDL3, RHEB, RHEBL1, RHO, RHOA, RHOB, RHOBTB1, RHOBTB2,
RHOBTB3, RHOC, RHOD, RHOF, RHOG, RHOH, RHOJ, RHOQ, RHOT1, RHOT2, RHOU, RHOV, RICTOR, RIGI, RILPL2, RIN1, RING1, RIOK2, RIPK1, RIPK2, RIPK3, RIPK4, RIT1, RIT2, RNASE1,
RNASE2, RNASEL, RND1, RND2, RND3, RNF2, RNF8, RNH1, ROBO3, ROCK1, ROCK2, ROM1, ROR1, ROR2, RORC, ROS1, RPAP3, RPE65, RPGR, RPL11, RPL5, RPN1, RPS14, RPS19, RPS20,
RPS21, RPS6, RPS6KA1, RPS6KA2, RPS6KA3, RPS6KA4, RPS6KA5, RPS6KA6, RPS6KB1, RPS6KB2, RPS6KC1, RPS6KL1, RPSA, RPTOR, RRAD, RRAS, RRAS2, RRP1, RRP1B, RSF1, RTCB, RTN4, RUNX2, RUVBL1, RUVBL2,
S100A3, S100A4, S100A6, S100A8, S100A9, S100B, S1PR2, SAA1, SACM1L, SAG, SAMHD1, SAR1A, SARM1, SCAND3, SCARB1, SCD, SCEL, SCGB1A1, SCML4, SCN10A, SCN3A, SCN8A, SCN9A, SCNN1B, SCNN1G,
SCO2, SCX, SDC1, SDHA, SDHB, SDHC, SDK2, SEC22A, SEC61B, SELE, SELENOP, SELL, SELP, SELPLG, SEMA3A, SEMA3B, SEMA3C, SEMA3D, SEMA3E, SEMA3F, SEMA3G, SEMA4A, SEMA4B, SEMA4C, SEMA4D,
SEMA4F, SEMA4G, SEMA5A, SEMA5B, SEMA6A, SEMA6B, SEMA6C, SEMA6D, SEMA7A, SENP2, SENP6, SENP7, SERPINA1, SERPINB1, SERPINB2, SERPINB5, SERPINB7, SERPINB8, SERPINE1, SERPINE2, SERPINF1, SET, SETD1A, SETD2, SETD7,
SETSIP, SF1, SF3A2, SF3A3, SFN, SGIP1, SGK1, SGK2, SGK3, SGTA, SGTB, SH2D1A, SH3PXD2A, SH3PXD2B, SHANK1, SHANK2, SHC1, SHC2, SHC3, SHC4, SHH, SHMT1, SHMT2, SIAH1, SIK1,
SIPA1, SIPA1L1, SIPA1L2, SIPA1L3, SIRPA, SIRT1, SIRT2, SIRT3, SIRT4, SIRT5, SIRT6, SIRT7, SKIC2, SKIC3, SKIL, SKP1, SLAMF1, SLAMF6, SLC11A1, SLC12A2, SLC14A1, SLC1A2, SLC25A16, SLC26A8, SLC2A1,
SLC2A10, SLC2A12, SLC2A13, SLC2A3, SLC2A4, SLC2A4RG, SLC2A6, SLC2A8, SLC3A2, SLC5A3, SLC66A1, SLC66A2, SLC6A3, SLC6A4, SLC7A11, SLC9A1, SLC9A2, SLC9A3, SLC9A4, SLC9A5, SLC9A6, SLC9A7, SLC9A8, SLC9A9, SLC9B1,
SLC9B2, SLC9C1, SLC9C2, SLF1, SLIRP, SLMAP, SMAD1, SMAD2, SMAD3, SMAD4, SMAD5, SMAD6, SMAD7, SMAD9, SMAP1, SMAP2, SMARCA2, SMARCA4, SMARCB1, SMARCD3, SMCP, SMG1, SMN1, SMN2, SMPD1,
SMPD2, SMPD3, SMUG1, SMURF1, SMURF2, SMYD1, SMYD2, SMYD3, SMYD4, SMYD5, SNAI1, SNAI2, SNCA, SNCAIP, SNRNP35, SNRNP70, SNRPA, SNRPB, SNRPD1, SNRPD2, SNRPD3, SNUPN, SNX1, SNX15, SNX29,
SNX6, SOCS1, SOCS2, SOCS3, SOCS5, SOCS6, SOCS7, SOD1, SOD2, SOD3, SORBS3, SORD, SORT1, SOS1, SOS2, SOX1, SOX10, SOX11, SOX12, SOX13, SOX14, SOX15, SOX17, SOX18, SOX2,
SOX21, SOX3, SOX30, SOX4, SOX5, SOX6, SOX7, SOX8, SOX9, SP1, SP3, SP6, SP7, SPAG9, SPARC, SPART, SPAST, SPEG, SPG7, SPHK1, SPI1, SPINK5, SPO11, SPON1, SPP1,
SPRY2, SPTBN1, SPTLC1, SPTLC2, SPTLC3, SPX, SQSTM1, SRBD1, SRC, SREBF1, SRF, SRMS, SRPK1, SRPK2, SRPK3, SRPRA, SRRM1, SRRT, SRSF1, SRSF10, SRSF12, SRSF4, SRSF5, SRSF6, SRSF9,
SSH1, SSH2, SSH3, SSRP1, SST, STAB2, STAT1, STAT2, STAT3, STAT4, STAT5A, STAT5B, STAT6, STIP1, STK11, STK16, STK17A, STK17B, STK24, STK25, STK26, STK3, STK32A, STK32B, STK32C,
STK33, STK35, STK38, STK38L, STK39, STK4, STK40, STKLD1, STMN1, STRADA, STS, STUB1, STX5, STYX, STYXL1, STYXL2, SUB1, SUCLG1, SUGT1, SULT2B1, SUMF2, SUMO1, SUMO2, SUMO3, SUMO4,
SUOX, SUPT16H, SUPT20H, SUPT3H, SUPT4H1, SUPT5H, SUPT6H, SV2A, SYAP1, SYCP1, SYK, SYNCRIP, SYNE1, SYNGAP1, SYNJ2, SYP, SYT1, TAB1, TAB2, TAB3, TAC1, TACR1, TADA2A, TADA2B, TADA3,
TAF1, TAF1L, TAF4, TAGLN2, TANC1, TANC2, TANK, TAOK2, TBCE, TBK1, TBP, TBR1, TBX1, TBX2, TBX21, TBX3, TBXA2R, TCEA1, TCEA2, TCEA3, TCEAL1, TCF12, TCF20, TCF21, TCF3,
TCF4, TCF7L2, TCHP, TCL1A, TCL1B, TCP1, TCTN2, TEAD1, TEAD2, TEAD3, TEAD4, TEC, TEK, TEN1-CDK3, TERT, TES, TESC, TESK1, TESK2, TFAM, TFCP2, TFE3, TFEC, TFRC, TGFB1,
TGFB1I1, TGFB2, TGFB3, TGFBR1, TGFBR2, TGM2, TGM3, TGM6, TH, THBD, THBS1, THY1, TIA1, TIAL1, TICAM1, TIMM10, TIMP1, TIMP2, TIMP3, TIRAP, TJP1, TKT, TKTL1, TLR1, TLR10,
TLR2, TLR3, TLR4, TLR5, TLR6, TLR7, TLR8, TLR9, TLX1, TMEM140, TMEM50A, TMEM53, TMTC1, TMTC3, TNF, TNFAIP3, TNFRSF10A, TNFRSF10B, TNFRSF10C, TNFRSF10D, TNFRSF11A, TNFRSF11B, TNFRSF12A, TNFRSF13C, TNFRSF17,
TNFRSF19, TNFRSF1A, TNFRSF1B, TNFRSF25, TNFSF10, TNFSF11, TNFSF12, TNFSF13B, TNFSF15, TNIK, TNKS, TNKS2, TNMD, TNNI3K, TNRC6A, TNRC6B, TNRC6C, TNS1, TNS2, TNS3, TNS4, TOLLIP, TOM1, TOM1L1, TOM1L2,
TONSL, TOP1, TOR3A, TP53, TP53AIP1, TP53BP1, TP53INP1, TP63, TP73, TPI1, TPM1, TPR, TPSAB1, TPST2, TPT1, TPTE, TPTE2, TPX2, TRA2A, TRA2B, TRADD, TRAF1, TRAF2, TRAF3, TRAF4,
TRAF5, TRAF6, TRAF7, TRAP1, TREH, TREM1, TREM2, TRH, TRIB1, TRIB2, TRIB3, TRIM23, TRIM27, TRIM33, TRIM63, TRIM71, TRIO, TRIP12, TRIP13, TRIP6, TRNAU1AP, TRPA1, TRPS1, TRPV1, TRRAP,
TSC1, TSC2, TSHB, TSHR, TSLP, TSPYL1, TSPYL2, TSPYL4, TSPYL5, TSPYL6, TSSK1B, TSSK2, TSSK3, TSSK4, TSSK6, TST, TTC33, TTC9, TTR, TUBA1A, TUBA1B, TUBA1C, TUBA3C, TUBA3D, TUBA3E,
TUBA4A, TUBA8, TUBAL3, TUBB, TUBB1, TUBB2A, TUBB2B, TUBB4A, TUBB4B, TUBB6, TUBB8, TUBB8B, TUBD1, TUBE1, TUBG1, TUBG2, TUBGCP3, TUBGCP4, TUBGCP6, TUFM, TWIST1, TXK, TXN, TXNDC2, TXNDC8,
TXNDC9, TXNIP, TXNL4B, TXNRD1, TYK2, TYMP, TYMS, TYR, TYRO3, TYROBP, U2AF1, U2AF2, UACA, UBA1, UBC, UBE2A, UBE2B, UBE2C, UBE2D1, UBE2D2, UBE2D3, UBE2D4, UBE2E1, UBE2E2, UBE2E3,
UBE2G1, UBE2I, UBE2J1, UBE2K, UBE2L3, UBE2L6, UBE2N, UBE2O, UBE2R2, UBE2S, UBE2T, UBE2U, UBE2V1, UBE2W, UBE2Z, UBE3A, UBE3B, UBE3C, UBR5, UBTF, UBXN7, UCN, UCP1, UCP2, UCP3,
UEVLD, UHMK1, ULK1, ULK2, ULK3, UMPS, UNC5B, UNC5C, UNG, UQCRC2, USF1, USH1G, USP10, USP11, USP21, USP32, USP6NL, USP7, VAMP3, VAPA, VAPB, VARS1, VARS2, VASP, VAT1,
VAV1, VAV2, VAV3, VCAM1, VCAN, VCL, VCP, VDAC1, VDAC2, VDAC3, VDR, VEGFA, VEGFB, VEGFC, VGF, VIM, VIP, VKORC1L1, VRK1, VRK3, VSIR, VTA1, VTN, VWF, WAS,
WASF1, WASF2, WASL, WBP4, WDFY2, WDR1, WDR13, WDR27, WDR31, WDR38, WDR49, WDR5, WDR5B, WDR88, WDR90, WDTC1, WEE1, WEE2, WIPF1, WNT1, WNT2, WNT2B, WNT3A, WNT4, WNT5A,
WNT7B, WSB1, WSB2, WSCD1, WSCD2, WT1, WTIP, WWC1, WWC2, WWC3, WWOX, WWP1, WWP2, WWTR1, XBP1, XDH, XIAP, XPO1, XPO5, XPO6, XRCC3, XRCC4, YAP1, YARS1, YBX1,
YES1, YME1L1, YTHDC1, YWHAB, YWHAE, YWHAG, YWHAQ, YWHAZ, YY1, ZAP70, ZBTB16, ZBTB17, ZBTB24, ZBTB32, ZBTB7B, ZC3H12A, ZCRB1, ZEB1, ZEB2, ZFAND2A, ZFAND2B, ZFP1, ZFP36, ZFP36L1, ZFP36L2,
ZFP91, ZFPM2, ZFX, ZHX2, ZKSCAN4, ZMIZ1, ZMYM2, ZMYM4, ZMYND15, ZNF135, ZNF142, ZNF143, ZNF185, ZNF236, ZNF280A, ZNF282, ZNF33A, ZNF385C, ZNF516, ZNF541, ZNF580, ZNF618, ZNF668, ZNF692, ZNF76,
ZNF77, ZNF792, ZNF875, ZNHIT1, ZPR1, ZXDB, ZXDC, ZYX
